# AKNA (AT-hook transcription factor)

Organism: Homo sapiens
Source: ChEA3 tissue library, upper GI
Content: genes co-expressed with the factor in samples of this tissue

Co-expressed genes (300):
C10orf95, SAMD10, ANKRD9, TPT1P8, FRG2B, CD46P1, ABC13-47656900H15.1, GATA1, CA1, MARCHF3, RPL23AP77, DEUP1, PON1, ZNF816-ZNF321P, RP11-758I14.3, POU5F2, TRIM60P16, CHST2, UCP3, HMGN1P8, ASRGL1, CT62, SLC22A4, CTD-2182N23.1, CTD-3006G17.2,
RPS15AP40, RP11-55K22.2, STYK1, SPCS2P1, FAHD1, HAL, KCNT1, GRTP1, CAPS2, SIK3, CCRL2, RPSAP45, PIM2, CATSPER2, RP11-14C10.2, MFSD2B, PRAMEF17, RP11-162G10.1, RGS17P1, RABL2B, CA2, RP11-465I4.3, ARFIP2, SLC4A1, AL513412.1,
GFRA3, NMNAT1, MPND, HEMGN, ANK1, RPL17P25, L3MBTL1, SLC17A4, ASH2L, FOLR1, ISG20, SEMA4G, SPDEF, RBM38, GDF10, MAN2A2, DNAJC2, SACK1E, RNF32, RP1-146I3.1, RP11-166B2.1, MTARC2, MAP2K3, PNMT, ZNF662,
UQCC3, RP13-492C18.2, H2AC19, FAXDC2, RP11-801G16.2, SIAH2, NATD1, CTD-2554C21.2, C1QTNF2, LDHC, ARL9, RASGEF1A, RPL15P3, RP11-618P17.4, POLR3A, CFAP74, CCDC144A, C6orf118, IFT38, HBM, SPATA32, STIMATE-MUSTN1, SLC68A2P, RBM8B, CHIC2,
LRRC19, RP11-52B19.10, NPHS1, ANKRD46, GSTA2, NR1H3, OR7E12P, SFT2D1, POLR1D, INO80C, PIM1, IHH, SUMF1, SLC66A2, COG3, NR3C2, PIH1D2, OR7E94P, RPH3AL, FHIP1B, DNAJC4, PLXDC1, PAQR3, TMEM26, GDF15,
RELB, EGLN3, ZBTB48, BEST1, CXorf49, CXorf49B, AKT2, ZKSCAN3, DYRK3, TRPM3, LRRC74B, NINJ2, AP1G2, GGNBP2, SLC1A6, CLN3, CLDN15, TMEM25, RP11-545E8.1, C3orf52, UBAC1, AC005086.1, HMOX1, NCOA1, ERLN,
NLN, TTC1, GMPR, USP45, ZNF8, FAAP24, RAB36, BX842568.4, AL590762.6, MARCKSL1P2, EIF5, TEX11, PTGR1, NME5, ARG1, CDC34, HDDC3, ZNF396, CFAP46, SYVN1, CFAP52, KLC3, PLAT, ZNF236, HTR1DP1,
USP15, WHAMMP2, TICAM1, TANK, RBM15, TRIM5, CLLU1, BABAM1, CDH8, RP5-1187M17.10, TMEM229B, NR0B2, YPEL3, RP11-599B13.6, TOP1, NME7, RPL15P18, EIF4EBP3, IFT20, CDC42EP5, ARMH4, CCDC117, HMG20A, ZNF558, OR7E37P,
CYP2F1, TRAPPC3L, H2BC4, LMCD1, RPL12P11, IFT57, MST1, RGCC, ULK4, STK11, UTP6, HGD, AK9, DOP1A, HSD17B11, WIPF2, KDM7A, DNAJB14, TAL1, CERS6, SYCP3, NPIPA3, HIC1, RP11-57C19.2, RFX2,
B3GNT7, RAPGEF2, COX7A2L, PGAP4, ALKBH7, TMEM53, RAMAC, ZNF37BP, TM4SF5, BCAS1, SNX29P2, H2AC25, UCP2, DPH3, ERMAP, SNF8, NKX6-2, ABCC6P2, RIPOR2, RPL36AL, METTL21A, PAAF1, EXTL2, POTEC, DLG2,
TESC, ZNF627, CYB5A, FAM228B, FLT3LG, DMTN, TPM4P1, TENT5A, HDHD3, NDST2, CC2D2A, GPCPD1, RP11-1029F8.1, AC091492.2, RP11-58K22.2, RDX, TRIM56, OPRD1, MPP1, OTOA, PSME4, GTF2IP7, RPL21P132, SLC25A21, AC074367.1,
TRIM34, EIF2B1, HNF1A, RAET1E, DNASE1, AFM, CCDC73, NDUFA5, USP46, SPECC1, ZBTB22, ODF2L, ACOT11, FAM153CP, SCCPDH, POLR1C, MYO15A, RIPOR3, CRYBB2P1, KDM3A, PDE4A, FBXO9, INIP, MKRN1, SLC35E2A
